# oculoauricular syndrome

Organism: Mus musculus
Source: Rat Genome Database disease ontology annotations
Evidence codes: IAGP association of genotype and phenotype; ISO sequence orthology

A syndrome characterized by microcornea, microphthalmia, anterior-segment dysgenesis, cataract, coloboma of various parts of the eye, abnormalities of the retinal pigment epithelium, and rod-cone dystrophy and a particular cleft ear lobule.

Genes annotated directly (2):
- Hmx1 (H6 homeobox 1): IAGP from MouseDO; ISO from OMIM; ISO from CTD PMID:19379485; 1 more
- Fadd (Fas associated via death domain): ISO from CTD PMID:17656375

Identifier: DOID:0060482
Synonyms: HMX1-RELATED CONDITION; microphthalmia, microcornea, anterior segment dysgenesis, cataract, ocular coloboma, retinal pigment epithelium abnormalities, rod-cone dystrophy, and anomalies of the external ear; OCACS; SCHORDERET-MUNIER-FRANCESCHETTI SYNDROME
Parent terms: is a syndrome; is a Eye Abnormalities
